# congenital fibrosis of the extraocular muscles 3A

Organism: Mus musculus
Source: Alliance of Genome Resources disease annotations
Evidence codes: IEA electronic annotation

A congenital fibrosis of the extraocular muscles that is characterized by a variable phenotype where individuals may not have bilateral involvement, may be able to raise the eyes above midline, or may not have blepharoptosis and that has material basis in heterozygous mutation in the TUBB3 gene on chromosome 16q24.

Associated genes (1):
- Tubb3 (tubulin, beta 3 class III): implicated via orthology, IEA based on TUBB3 (Hsa)

Identifier: DOID:0081017
Synonyms: CFEOM3A; congenital fibrosis of extraocular muscles 3A, with or without extraocular involvement; FEOM3 LOCUS
Parent terms: is a autosomal dominant disease; is a congenital fibrosis of the extraocular muscles; is a Hereditary Eye Diseases
